Gene set: PRKDC
Species: Homo sapiens
Database: Harmonizome dataset Hub Proteins Protein-Protein Interactions
Description: protein kinase, DNA-activated, catalytic polypeptide. This gene encodes the catalytic subunit of the DNA-dependent protein kinase (DNA-PK). It functions with the Ku70/Ku80 heterodimer protein in DNA double strand break repair and recombination. The protein encoded is a member of the PI3/PI4-kinase family.[provided by RefSeq, Jul 2010] (NCBI Entrez Gene Database, 5591)
Link: http://www.ncbi.nlm.nih.gov/gene/5591
Set type: hub protein
Association: protein-hub protein associations from aggregated protein-protein interaction data
Measurement: association by data aggregation

Genes (293):
ABL1 ABLIM1 ACACA ACAP2 ACIN1 ACTN1 ADRB2 AFDN AICDA AIRE AKT1 AKT2 ANAPC1 ANAPC5 ANLN AP1B1 APLF AQP4 AR ARFGEF1 ARFGEF2 ARVCF ATG101 ATG4C ATM
ATP2A2 ATR BCL2L11 BECN1 BEGAIN BRCA1 BSN C1D CACNA1S CACNB2 CAMKK2 CANX CASP2 CASP3 CCAR2 CDC16 CDC25A CDC5L CFTR CGN CHD1L CHEK1 CHEK2 CHUK CIB1
CIITA CLASP1 CLASRP CLN3 CNN1 CNOT12 COPA CSNK1D CSNK1E CTDP1 DAGLA DCLRE1C DCX DDA1 DHX9 DLG4 DLGAP1 E2F1 E4F1 EFTUD2 EIF2S2 EIF3C EIF4B EIF4EBP1 EIF4G1
ELOA ELP1 ENAH EPN2 ERBIN ESR1 ESR2 ETV1 F9 FANCD2 FNBP1 FPR1 FUS GABARAP GABARAPL1 GABARAPL2 GABRB1 GABRB2 GAP43 GFAP GNAZ GRB2 GTF3C1 GYS1 GZMB
H1-1 H1-2 H2AC8 H2AX H2BC10 H4C1 H4C16 HDLBP HMGA1 HMGB1 HMGB2 HNRNPU HOXB7 HOXC4 HP1BP3 HSF1 HSP90AA1 HSP90AB1 IDH3A IKBKB IKBKG IL16 ILF2 ILF3 INA
IRF3 IRS1 IRS2 ITGA2B ITPR1 JUN KAT2A KAT5 KAT8 KCTD12 KDM3A KHDRBS1 KLF1 LASP1 LAT LIG4 LIPE LMNA LRP1 LSP1 LYN MAGED2 MANF MAP1B MAP1LC3A
MAP1LC3B MAP3K3 MAP4 MAPK8 MAPK9 MAPT MARCKSL1 MATR3 MAZ MBP MDC1 MDM2 MEF2C MGMT MKNK1 MLH1 MRE11 MSL3 MYC MYF5 NASP NBN NCF1 NCF2 NCF4
NCOA6 NFAT5 NFE2L2 NFKB1 NFKB2 NFKBIE NHEJ1 NIPSNAP2 NR1H4 NR3C1 PAPOLB PARP1 PBRM1 PCNA PDX1 PEX5L PHC2 PHKA1 PIDD1 PKMYT1 PMS2 POLR2A POP1 POU2F1 PPL
PPP1CB PPP1R12A PPP6R3 PRKAB1 PRKAB2 PRKCB PRKCD PRKD1 PRKDC PRP4K PTK2B PTS RAD17 RAD50 RAD9A RAF1 RAG2 RBBP8 RECQL5 RELA RELB RFC1 RGS14 RHO RIMS1
RIPK3 RPA1 RPA2 RPS17 RPS6 RPS6KB1 RUVBL1 RYR2 SAFB2 SAP25 SCAF11 SFSWAP SGO1 SIRT6 SIT1 SLC4A1 SMC1A SMC3 SNAPIN SP1 SPAG9 SPTAN1 SPTBN1 SRC SRCIN1
SRF SRRM2 SSRP1 SSTR3 STK11 STXBP1 SUMO2 SUPT16H SVIL SYN1 TDP1 TELO2 TERF1 THRA THRAP3 TNFRSF1A TNFRSF1B TOP1 TOP2A TP53 TP53BP1 TPR TRADD TREX1 TTI1
TTI2 TUBGCP6 USF1 VCP VIM VPS72 WRN XPA XRCC1 XRCC4 XRCC5 XRCC6 YWHAB YWHAG YWHAZ YY1 ZIC2 ZMYND8
